# GCM2 (GCM transcription factor 2)

Organism: Homo sapiens
Source: ChEA3 tissue library, all tissues
Content: genes co-expressed with the factor in samples of this tissue

Co-expressed genes (300):
ZBED10P PTH PAX1 CHGA KCNJ16 LRRC61 RAVER2 CASR IPMK SLC17A5 INPP5J ATP1B1 CFB UCN BSPRY RP11-55K22.2 RAPGEF5 ZMYND11 SPOCK3 SYT12 IQCF1 RARRES2 EPB41L3 PRAMENP CTNS
PRKG2 KIF13B RCAN1 SPIN4 NF1P9 KL IDE TPT1P6 CTC-550B14.1 MAN2A1 RP11-432M8.8 C1DP2 TRIM49D1 TRIM53CP SSU72L6 RFPL4B RP11-366M4.19 TRIM43 PRR20C RP11-432M8.11 SSU72L4 FRG2C TRIM53AP TRIM51BP RP11-1109M24.14
TRIM49C FRG2B USP32P1 TRIM43B COL6A6 TRIM49D2 MAFB PRR23D1 SSU72L5 RP11-208G20.2 TRIM49B SSU72L2 LL0XNC01-131B10.2 RP11-432M8.17 CCT6P4 RP11-341D18.2 RP11-75L1.2 RP11-218F4.2 C1DP4 CISD1 KDM4E CD109 RP11-795H16.2 ISYNA1 ACSL3
TULP1 AP004290.1 ACTR10 TRIM43CP PRR23D2 PDXP CCDC178 TCN1 PLAT ETS2 TNFSF12 TRIM49 RP11-445N18.3 LGI2 RAB6C-AS1 MICOS10-NBL1 SWT1 RNF217 FRG2 AF241726.2 SPMIP9 IKBKE RP11-321E2.13 WDR11 GREM2
RBMY1A1 NPM1P30 CCDC28A RP11-507K12.1 AC004556.1 POMC CACNB2 HSPA2 CUL4B CHIA ZNF705G GLS AC093826.1 PTPN23 FRG1EP RP11-554D14.4 CCDC92B NDUFA5P3 NPM2 ZBTB45P2 AC010733.5 TRIM53BP AF196972.3 RP11-242D8.3 KRT8P30
AFAP1L2 FLT3 RPS2P24 SLCO1B7 PALM3 RPSAP74 BBS1 USP11 RP11-534L20.4 ATP5F1A PRR22 PAX9 TINF2 GADD45A BCRP2 SLC36A1 ADHFE1 FOXL2 STEAP3 ZNF705A DPH7 RP11-558O12.1 LYPD4 NEMP1 RABEPK
ARL4D ERICH4 TBCCD1 MTCO1P42 ITGB6 RP11-638I8.1 EXT2 VENTXP3 SMIM43 ZNF678 RPS26P28 RPL34P31 SGK1 RPL32P29 NNT IQCJ-SCHIP1 PTHLH BCRP3 ZNF622 ST20-MTHFS MTCO3P22 ESRRG SETP21 CA5B PYDC1
AC073055.2 C4B AC006987.6 RPS3AP22 FBXO2 PDE6G TBC1D1 FNTA E2F3P1 ATP6AP2 RPSAP19 RPSAP15 CPEB1 RPS3A PSPHP1 CTD-2547L16.3 ADAMTS7P4 RBM46 ELMO1 TRBV19 VDR NT5CP1 TRIM64B ZNF496 PLA2G2C
RP11-206P5.2 RP11-815J4.6 ENDOD1 FIGLA RPL7AP11 CDSN NAALADL2 FDFT1 CTC-250P20.2 FAM90A24 RPL13P2 EPGN THOC7 CPT1B SPATA17 NIPSNAP3A ZSCAN29 TRIM51 CCDC86 RP5-928E24.4 HMGXB3 AC005822.1 NPR3 RPL9P18 DMRT2
RP11-568G11.4 RP1-7G5.5 CTB-179I1.1 RNF213 ANKRD62P1 CITED2 CHKB-CPT1B MTND4P35 CTD-2090I13.3 RHBDD2 TMEM130 RP11-367G18.2 DHRS7 TOPAZ1 CD59 ATP1A1 HARS2 MTHFS MRRF TMEM255A RAB17 CTD-2270N23.1 RPS3AP46 SYPL1 KANSL1L
HMGB2 REX1BD PRAMEF18 ALKBH7 ZNF705EP RP11-170M17.2 ARHGEF37 AC138517.6 USP17L2 FAM90A12 RGL3 RPL10L RNF180 DNAJC19P5 OR7E12P PLCB1 PDLIM1 FKBPL TDRD3 DNAJB5P1 RP11-571F15.3 ZSWIM3 KLHL2P1 RCBTB1 FAM107B
DBNL PABPC1P4 PCDHAC1 ZNRF1 RFPL1 RP11-118H4.1 ZNF610 MYD88 ZNF280A C4A ARHGAP10 ZNF112 RPSAP26 SLC38A2 DGCR5 CMTM4 LAMB2 KIAA1549L RPSAP24 RALYL RAB19 RP11-179A10.2 RPS26P31 ANKRD20A8P XXBAC-B444P24.10
